Organism: Homo sapiens
Source: Harmonizome dataset COSMIC Cell Line Gene Mutation Profiles
Set type: cell line
Association: gene-cell line associations by mutation of gene in cell line
Measurement: gene mutation by data aggregation

Genes (208):
SIGLEC6, CDCP2, OR6C76, GNL2, FBXW10B, RYR2, CACNA1C, NRP1, COL18A1, HBEGF, PTPN9, TGFBR2, NLGN4Y, ATP9B, CDC20B, TMPRSS11D, DNAH1, EML5, C1RL, DUT, SLC9A2, ASAP2, WWC1, CABP1, BPIFA1,
STK35, CDK5R1, P4HB, SYNJ1, MAP3K19, ATMIN, OR6V1, SALL4, GRIK5, PCDH11Y, FLG, GALNT18, GTF2IRD2B, SCPEP1, CUEDC2, CACNA1I, PAMR1, PLA2G4D, PPP6R1, ADGRF2P, JAKMIP3, PER1, FAM47B, KIF1A, NCOR1,
ZNF25, SMCHD1, HDGF, RNF213, PSG2, NEB, KIR3DL1, CHRND, KRTAP10-8, EVI2B, VPS35, CHGB, TUBGCP2, SCRIB, ITGA11, DRC1, ZNF629, CDR2, EXTL3, ACSM2A, CLVS1, KIF5C, UTY, SBF1, LAMA2,
SLC7A6, ZNF416, URB1, NSG1, FAM124B, KLK1, MGA, RAPH1, THADA, KLK13, EML6, ACOT11, RSBN1L, GINS4, ZNF396, AGAP7P, ZNF236, COMMD5, BRD3, SLTM, OSGIN1, USP40, ZBTB6, FGD3, CARD11,
FREM2, SYNE1, IQCE, BCAR1, TET2, FMO5, ANKLE2, WAPL, FAT3, HERC1, ADGRG6, TMPRSS6, ADCY7, STX4, LIG4, SMAP2, GRM3, OR51B6, RBPJL, EXOC4, MINAR1, CAPN3, ACTL8, STAT2, MTR,
MROH2A, BAHCC1, STK32A, WIPF1, LIAS, KLRG1, TRIM64B, DMD, OBSCN, TCF12, NBAS, ACTR1B, RRN3, NR1H2, KRTAP9-2, GPR65, FAM81B, GABRP, HLA-C, KIAA1210, ACTL7B, MAN2A1, ADCY9, ACTR5, COL6A3,
GANAB, ZNF646, PNPLA1, HDC, NPTXR, ADARB1, PEF1, PDE6C, PRAMEF6, POTEE, TAF3, PAPLN, FRY, KRIT1, ZNF711, ALDH1A2, ARHGEF17, COL6A1, MEGF8, PHPT1, ZNF329, CREM, LRP6, EFCAB9, PCSK1,
BDP1, POLG2, COL12A1, FBXL13, TTN, FSD2, NKAIN3, ATG2B, DNAH9, KPNB1, KLHL38, SHF, KIF25, F2, ROCK2, B9D2, CNTN3, LAMA1, LRP1B, CHD1L, MOCS3, ISM2, EPS8, LPXN, LGR6,
MORN4, ZNF660, CCNT2, EPB41L3, H2AC25, PPP1R26, ZIC4, ZNF667

Set: H2591
cell line derived from -666 (Catalogue of Somatic Mutations In Cancer)
